Organism: Rattus norvegicus
Source: Rat Genome Database disease ontology annotations
Evidence codes: ISO sequence orthology

Genes annotated directly (2):
- Dus4l (dihydrouridine synthase 4-like): ISO from ClinVar PMID:25741868
- Cog5 (component of oligomeric golgi complex 5): ISO from OMIM; ISO from ClinVar PMID:16199547

Disease: congenital disorder of glycosylation type IIi
A congenital disorder of glycosylation type II that has material basis in a mutation of the COG5 gene on chromosome 7q22.3.
Identifier: DOID:0070261
Synonyms: carbohydrate deficient glycoprotein syndrome type IIi; CDG2I; CDG IIi; CDGIIi; CDG syndrome type IIi; COG5-CDG
Parent terms: is a congenital disorder of glycosylation type II; is a autosomal recessive disease
